# Abnormal Cornea Stroma Morphology MP:0005300

Organism: Mus musculus
Source: Enrichr library MGI Mammalian Phenotype Level 4 2024
Set type: genes associated with a phenotype
Resource: http://www.informatics.jax.org/

Genes (28):
Bmal1, Chst5, Chuk, Ctnnb1, Dpt, Foxe3, Grip1, Kat14, Kera, Lgr4, Lmx1b, Lum, Man2b1, Map3k1, Mcph1, Psap, Pax6, Plg, Pltp, Pxdn, Rxra, Sirt6, Slc4a11, Spns2, Tgfb2,
Tgfbi, Zeb1, ZNF469
